# ARHGEF7-AS2

Organism: Homo sapiens
Source: Enrichr library lncHUB lncRNA Co-Expression
Set type: genes whose expression correlates most with the named gene across public RNA-seq samples
Resource: https://amp.pharm.mssm.edu/lnchub/

Genes (100):
ACTL6B, ADAM22, ADGRB3, AP3B2, APBB1, APC2, ARHGEF7, ARHGEF9, ASTN1, ATCAY, ATP6V1G2, B3GAT1, B4GAT1, BRSK2, CACNG7, CADM2, CDH10, CEND1, CLASP2, CLIP3, CNRIP1, CRMP1, DDX25, DNAJC18, DNER,
DNM3, DPP6, DPYSL4, DSCAML1, ELAVL3, FAM13C, FAM171B, FXYD6, GDAP1L1, GDI1, GNAO1, GPM6A, GPR162, GPR173, GRIA3, GRIA4, JPH4, KCNB1, KCNQ2, KIAA0408, KIF1A, KIF3A, KIF5C, LASP1NB, LHFPL4,
LRRC4B, LRRTM3, LSAMP, MAP1A, MAP2, MAPK8IP1, MAPT, MAST1, MTCL3, NALCN, NALF1, NAP1L3, NAP1L5, NCAM1, NLGN2, NOL4, NOVA2, NRXN1, NRXN2, OLIG2, PDZD4, PHYHIPL, PIANP, POU6F1, RAB39B,
REEP2, RIPPLY2, RNF112, RTN1, RUFY3, RUNDC3A, SCAMP5, SEPTIN3, SERP2, SHISA7, SLC22A17, SMIM45, SNAP91, SV2A, SYT11, TCEAL2, TLCD3B, TMOD2, TSPAN7, TSPYL4, TTBK1, UNC79, UNC80, VAMP2, ZNF25
